GO term: positive regulation of skeletal muscle hypertrophy
Species: Mus musculus
Database: Gene Ontology annotations
Description: Any process that activates or increases the frequency, rate or extent of skeletal muscle hypertrophy.
Identifier: GO:1904206
Synonyms: up regulation of skeletal muscle hypertrophy; up-regulation of skeletal muscle hypertrophy; upregulation of skeletal muscle hypertrophy
Parent terms: is a positive regulation of muscle hypertrophy; is a positive regulation of muscle adaptation; is a regulation of skeletal muscle hypertrophy
Regulates: positively regulates skeletal muscle hypertrophy
Aspect: biological process
Evidence codes: IDA direct assay; ISO sequence orthology

Genes annotated directly (2):
- Mtor (mechanistic target of rapamycin kinase): involved in, ISO
- Mymk (myomaker, myoblast fusion factor): involved in, IDA PMID:28186492
